# retinitis pigmentosa 19

Organism: Rattus norvegicus
Source: Rat Genome Database disease ontology annotations
Evidence codes: ISO sequence orthology; ISS sequence or structural similarity

A retinitis pigmentosa that has material basis in mutation in the ABCA4 gene on chromosome 1p22.

Genes annotated directly (1):
- Abca4 (ATP binding cassette subfamily A member 4): ISO from CTD; ISO from OMIM; ISO from ClinVar PMID:10090887; 2 more

Identifier: DOID:0110354
Synonyms: RP19
Parent terms: is a autosomal recessive disease; is a retinitis pigmentosa
